# PMC7139574 F1

Organism: Homo sapiens
Source: Enrichr library PFOCR Pathways 2023
Set type: genes read from a pathway figure of a published paper
Resource: https://pfocr.wikipathways.org/

Genes (14):
MAP3K14 LTBR CD40 MAK NOTCH1 FBXW7 TRAF2 BCR PLCG2 BIRC3 ATM TRAF3 RELB BTK

Study: PMC7139574
